GO term: spindle assembly
Species: Drosophila melanogaster
Database: Gene Ontology annotations
Description: The aggregation, arrangement and bonding together of a set of components to form the spindle, the array of microtubules and associated molecules that serves to move duplicated chromosomes apart.
Identifier: GO:0051225
Synonyms: bipolar spindle biosynthesis; bipolar spindle formation; spindle biosynthesis; spindle formation
Parent terms: is a spindle organization; is a membraneless organelle assembly; part of chromosome segregation
Child terms with annotated genes: spindle midzone assembly (13); meiotic spindle assembly (25); mitotic spindle assembly (30)
Aspect: biological process
Evidence codes: IBA biological aspect of ancestor; IDA direct assay; IEA electronic annotation; IMP mutant phenotype; NAS non-traceable author statement

Genes annotated directly (30):
- bond (james bond): involved in, IMP PMID:15004238
- Wee1 (Wee1 kinase): involved in, IMP PMID:15589158; IMP PMID:16139207
- dia (diaphanous): involved in, IMP PMID:15004238
- Cks30A (Cyclin-dependent kinase subunit 30A): involved in, IMP PMID:16033797
- chb (chromosome bows): involved in, IMP PMID:15240569
- wac (wee Augmin): involved in, IMP PMID:19289792; NAS PMID:38587100
- Mgtor (Megator): involved in, IDA PMID:15356261
- Pp2A-29B (Protein phosphatase 2A at 29B): involved in, IMP PMID:17306545; IBA
- mts (microtubule star): involved in, IMP PMID:17306545
- wdb (widerborst): involved in, IMP PMID:17306545
- dgt5 (dim gamma-tubulin 5): involved in, NAS PMID:38587100
- dgt2 (dim gamma-tubulin 2): involved in, NAS PMID:38587100
- sau (sauron): involved in, IMP PMID:15004238
- dgt6 (dim gamma-tubulin 6): involved in, NAS PMID:38587100; IEA
- grp (grapes): involved in, IMP PMID:16139207
- Skel (Skeletor): involved in, IDA PMID:15356261
- Grip84 (Gamma-tubulin ring protein 84): involved in, IMP PMID:16236791; IBA
- Klp67A (Kinesin-like protein at 67A): involved in, IMP PMID:15252134
- Lis-1 (Lissencephaly-1): involved in, IMP PMID:16107559; IEA
- dgt4 (dim gamma-tubulin 4): involved in, NAS PMID:38587100
- Det (Deterin): involved in, IMP PMID:15004238
- mop (myopic): involved in, IMP PMID:17306545
- Eb1 (Eb1): involved in, IDA PMID:12213835; IBA
- Pp1-87B (Protein phosphatase 1 at 87B): involved in, IMP PMID:17306545
- DCTN1-p150 (Dynactin 1, p150 subunit): involved in, IMP PMID:16107559
- dgt3 (dim gamma-tubulin 3): involved in, NAS PMID:38587100
- pbl (pebble): involved in, IMP PMID:15004238
- cid (centromere identifier): involved in, IMP PMID:16839185
- msd5 (mitotic spindle density 5): involved in, NAS PMID:38587100
- msd1 (mitotic spindle density 1): involved in, NAS PMID:38587100

Genes annotated directly: involved in, IBA (13):
- Grip128 (Grip128)
- Grip91 (Gamma-tubulin ring protein 91)
- Grip75 (Grip75)
- CG32371 (uncharacterized protein)
- CG18190 (uncharacterized protein)
- t-Grip84 (testis-specific gamma-tubulin ring protein 84)
- CG2955 (uncharacterized protein)
- t-Grip91 (testis-specific gamma-tubulin ring protein 91)
- Mst27D (Male specific transcript 27D)
- Grip163 (Grip163)
- CG3437 (uncharacterized protein)
- t-Grip128 (testis-specific gamma-tubulin ring protein 128)
- CG15306 (uncharacterized protein)

Complexes and other annotated entities (1):
- Augmin complex: involved in, NAS PMID:38587100

Further genes annotated to more specific terms (32):
aurB, wisp, SRPK, CG13137, Synd, tum, mgr, polo, gammaTub37C, ncd, Mzt1, tws, pav, Grip71, sub, borr, mud, sofe, Aladin, nod, feo, Incenp, Klp61F, larp, CG42399,
Vhl, wrd, aust, RacGAP84C, Klp10A, pont, mst
